regulation of heart growth
Bos taurus, Gene Ontology annotations

Any process that modulates the rate or extent of heart growth. Heart growth is the increase in size or mass of the heart.

Identifier: GO:0060420
Parent terms: is a regulation of organ growth; is a regulation of multicellular organismal development
Regulates: regulates heart growth
Child terms with annotated genes: regulation of cardiac muscle tissue growth (12); positive regulation of heart growth (11); negative regulation of heart growth (2)
Aspect: biological process
Evidence codes: IBA biological aspect of ancestor

Genes annotated directly (1):
- DUSP6 (dual specificity phosphatase 6): involved in, IBA

Further genes annotated to more specific terms (13):
- BMP10 (bone morphogenetic protein 10)
- EDN1 (endothelin 1)
- FGF2 (fibroblast growth factor 2)
- IGF1 (insulin like growth factor 1)
- MEF2C (myocyte enhancer factor 2C)
- NOG (noggin)
- NOTCH1 (notch receptor 1)
- PROX1 (prospero homeobox 1)
- TBX2 (T-box transcription factor 2)
- TBX20 (T-box transcription factor 20)
- VGLL4 (vestigial like family member 4)
- YAP1 (Yes1 associated transcriptional regulator)
- ZFPM2 (zinc finger protein, FOG family member 2)
